translation release factor activity
Gallus gallus, Gene Ontology annotations

Involved in catalyzing the release of a nascent polypeptide chain from a ribosome.

Identifier: GO:0003747
Parent terms: is a translation termination factor activity
Child terms with annotated genes: translation release factor activity, codon specific (2); translation release factor activity, codon nonspecific (1)
Aspect: molecular function
Evidence codes: IBA biological aspect of ancestor; IEA electronic annotation

Genes annotated directly (1):
- GSPT2 (G1 to S phase transition 2): enables, IBA; IEA

Genes annotated directly: enables, IEA (5):
ETF1, MRPL58, MTRF1, MTRF1L, MTRFR
